Set: Louping ill virus RNA-dependent RNA polymerase
Species: Homo sapiens
Database: Enrichr library Virus-Host PPI P-HIPSTer 2020
Set type: human proteins that interact, or are predicted to interact, with a virus or viral protein
Resource: http://phipster.org/

Genes (21):
- APP (amyloid beta precursor protein)
- BAG3 (BAG cochaperone 3)
- BRCA1 (BRCA1 DNA repair associated)
- COQ7 (coenzyme Q7, hydroxylase)
- ELAVL1 (ELAV like RNA binding protein 1)
- EP300 (EP300 lysine acetyltransferase)
- EZR (ezrin)
- GRB2 (growth factor receptor bound protein 2)
- HSPA5 (heat shock protein family A (Hsp70) member 5)
- HSPA8 (heat shock protein family A (Hsp70) member 8)
- MSN (moesin)
- PKM (pyruvate kinase M1/2)
- RB1 (RB transcriptional corepressor 1)
- SPTAN1 (spectrin alpha, non-erythrocytic 1)
- STAT1 (signal transducer and activator of transcription 1)
- SUMO2 (small ubiquitin like modifier 2)
- TP53 (tumor protein p53)
- YWHAB (tyrosine 3-monooxygenase/tryptophan 5-monooxygenase activation protein beta)
- YWHAE (tyrosine 3-monooxygenase/tryptophan 5-monooxygenase activation protein epsilon)
- YWHAG (tyrosine 3-monooxygenase/tryptophan 5-monooxygenase activation protein gamma)
- YWHAQ (tyrosine 3-monooxygenase/tryptophan 5-monooxygenase activation protein theta)
